Organism: Homo sapiens
Source: miEAA, NPInter mature

microRNAs (32):
hsa-miR-103b hsa-miR-1264 hsa-miR-1305 hsa-miR-138-2-3p hsa-miR-187-3p hsa-miR-27b-3p hsa-miR-30b-3p hsa-miR-30d-3p hsa-miR-30e-3p hsa-miR-3167 hsa-miR-33a-3p hsa-miR-4272 hsa-miR-499a-3p hsa-miR-513a-3p hsa-miR-517-5p hsa-miR-518d-3p hsa-miR-518e-3p hsa-miR-518f-3p hsa-miR-519a-3p hsa-miR-519b-3p hsa-miR-519c-3p hsa-miR-520c-3p hsa-miR-522-3p hsa-miR-523-3p hsa-miR-526a-5p
hsa-miR-548k hsa-miR-548n hsa-miR-548p hsa-miR-570-3p hsa-miR-590-3p hsa-miR-641 hsa-miR-665

microRNA set: TMEM209
